Factor: PEX2 (peroxisomal biogenesis factor 2)
Organism: Homo sapiens
Source: GTRD 20.06 (part 4 of 5)
Method: at least one ChIP-seq meta-cluster of the factor in the promoter, -1000 to +100 bp from the transcription start site

Bound genes, continued:
AL158211.2, ENSG00000258325, KMT2CP3, IPO7, CWF19L1, CD63, U2AF2, ENSG00000224680, RSBN1, FCGR1A, TRAPPC14, INSR, L1CAM, ZBTB22, ZNF609, TBP, ISY1, INF2, MSC-AS1, ANGPTL8, CEP192, NCOA5, DLGAP4-AS1, TNFRSF6B, EEF2KMT,
ATF4, ENSG00000271380, KRTAP10-9, B4GALT7, AL160006.1, NRSN2, TPST1, SLC43A3, PROB1, FBXO22, MIR3619, FNTB, FGF14-AS2, SFI1, GCOM1, SLC36A1, DNA2, DPY19L4P1, HLA-B, ABHD12, ENSG00000234283, ENSG00000244932, TRMU, LINC02908, MAP6D1,
ATP5PD, THAP12, AC011257.1, UBN2, HAGH, SURF6, TFDP1, ENSG00000229048, ENSG00000244723, CNN3, FES, SLC4A8-AS1, SLC6A20, MAP2K2, ARHGDIA, BTBD19, CRKL, ENSG00000182625, MT1JP, SEC22C, AC012150.1, UTP4, SLC25A46, ENSG00000280303, PPM1N,
EEF1A1, LRRC75A, UBE2N, MIF4GD, ZNF783, ENSG00000218363, MUC1, CEP44, FBXL8, IRF2BPL, LOC101926907, ZNF44, CHD2, ACAP2, ABCA2, SUPT16H, ENSG00000234571, CTDSP2, HIPK1-AS1, ENSG00000278942, FASTKD1, RPL36, AC091271.1, NPHP4, TAF1B,
GNG13, RNU6-418P, ENSG00000271793, ENSG00000151327, CAPS2, GPX3, ATXN2L, BCAR1, CD151, LOC124900224, C11orf98, LOC105371129, GPN2-AS1, DHRS4L2, AL356017.1, CHI3L1, MCOLN2, RPL15, COXFA4L2, AC107214.2, LINC01433, ENSG00000274717, AC010894.3, MLX, TRIM36,
SYT5, LIPE, ENSG00000224666, C7orf57, UBE2Q2, WDR18, TMEM70, ENSG00000259349, ATP6V0E1, MEST, TOB1, BRD4, ZNF174, ENSG00000232879, SLC27A1, CAPN10, CCL19, RPS13P8, LRRC37A17P, ENSG00000258752, BLVRB, ATP2B4, SPACA6, CCNG1, PNP,
ITFG1, HOXA2, SNAP29, TRAK1, PPARD, GNAL, EIF4G3, TSG101, SEC14L2, CLDN3, UBE2B, KCNAB2, C5orf52, DUSP14, CCDC88A, STARD10, LOC317727, AL161772.1, LOC391674, RN7SL1, DPH5-DT, FBXO44, GSDMD, SLC2A9, MGST3,
ENSG00000250913, AL355472.2, ENSG00000236779, EEF1B2, SLC44A3-AS1, ENSG00000262962, TMEM91, ENSG00000213987, AC112220.2, RPS18P5, RUSC1, TRIP6, VARS1, AC016556.1, DCLRE1B, ENSG00000228054, CACYBP, AC061975.1, BAZ1A, ARHGDIG, ENSG00000229152, TUBB6, ENSG00000270872, AC022144.1, ENSG00000254779,
KLHDC1, SEPTIN6, AL359711.2, MPPE1, VIRMA-DT, SPATA21, GOLGA7, RNU7-140P, HNRNPK, EIF1AD, DNAJC27, TRIM24, AC093503.2, AL021707.5, NIBAN1, AC018529.1, KASH5, AC009630.2, NDUFA5, LRIG1, ACAD9, TNK2, ITPR1-DT, ENSG00000255104, ENSG00000279696,
SPATA7, AP001619.1, MROH2A, ZNF496, SNORC, EID3, ENSG00000271040, DHX34, TTLL5, TPM4, SHARPIN, SIRLNT, RAN, TASOR2, CBLL1, GATB, UQCRC2P1, TCF25, AC115618.1, LINC00574, UPK1A, CSK, RORA-AS1, TAPT1, NKPD1,
USP14, TWF2, FAM229A, TRIM35, C22orf46P, NDRG4, RMP24, GPRASP1, TMTC1, RNH1, STRN3, CUL3, AC105345.1, CORIN, LINC01359, DPAGT1, CRACR2A, RPS13, TPCN1, ANKRD37, ST3GAL4, MYSM1, ARFGEF3, RABEP2, C19orf33,
MED13L, STK24, TSPAN4, MYO6, TINF2, RNU11, LRRC37B, ZNRF2, MIR571, NOM1, ZNF23, TCF7L2, MYH7B, CYB5R2, CISD2, RPS6KA4, WDPCP, FOXN3, AC084018.1, AC020891.2, PALB2, KLF16, TSNAX-DT, MIR4466, SLC38A10,
NUMBL, ZNF565, ANO10, LOC100131465, CGN, KLHL11, CPSF7, ZNF621, MGAT4B, IL11, NREPP2, CRLF3, MT-ND5, SPEN-AS1, GPN1, AP2S1, LARS2, RABIF, PPP5C, COX18, AC015727.1, CILP2, IRAK1BP1, TOX4, DDX18,
ZNF121, RN7SL431P, TRIM65, UBTF, NRSN2-AS1, MITF, ENSG00000269646, TECR, STRN4, ZBTB4, TIMM22, NT5C1B, DNAH17, ENSG00000159216, C2CD2L, ATP2B1, SNORD35A, MIR548AL, AC087190.1, LPXN, ZNF177, SNORD54, MIR3617, ENSG00000240132, RCAN2-DT,
DYNC1LI1, ANXA2R, QSER1, CTSC, AL008718.3, CHIC2, EEF1B2P7, AC131971.1, ATP2A2, DBF4, SPCS2, AC021016.2, ZNF672, C6orf141, BPTF, FENDRR, RYR3, ENSG00000255085, ZMPSTE24, PDE11A, MBD4, EPC2, SPAG8, SPN, TLR9,
MIR5087, ESPN, CD47, CDC37L1-DT, DNAJC3, LINC01191, MLST8, NSMAF, PSTPIP2, DHODH, KARS1, MEIOB, AC016257.1, SSBP1, SWSAP1, MINDY1, HSD52, SCARNA13, ZXDC, MDK, ENSG00000258870, ENSG00000232027, PWP1, ENSG00000213713, STUB1,
SP110, TTYH3, DCDC2B, PRPS1, ZNF414, OSTC, H2BC16P, SOAT1, ENSG00000253047, ENSG00000270248, ATP9B, ANKRD26P4, ENSG00000279528, AC104521.1, BAX, RSL24D1, G6PC3, UBXN6, ST20, FAN1, RPL17P13, MCMBP, OSCP1, MYORG, C6orf136,
ENSG00000273541, CAV2-DT, DIS3L, IPCEF1, RBM43, USP17L18, BHLHE40-AS1, SNORD23, SNRPB2, RPS15AP36, ENSG00000169075, AP001893.1, SHCBP1, TMEM88, RPL39, BBOF1, YWHAE, ZNF225, RPS2P32, AL139412.1, CD274, AC073896.3, CYREN, RPS21-DT, HMGCR,
LOC124904695, DCAF17, PNRC2, SACM1L, LPAR2, CCDC90B, ENSG00000276431, E2F8, FNDC4, DPP4, AL353771.1, HSPA4, AC055811.3, RB1CC1, YBX1, ELANE, WASHC5, MTLN, MIR4470, OTUD7B, SPART, MTERF4, GCC2, MIR6895, NACA,
MAGOH, EPM2A-DT, PSMD7, NEMP1, AC103691.2, ZMYND19, AC008050.1, TTI2, ENSG00000237980, ENSG00000235058, DMP1-AS1, RNPS1, DCAKD, TUBA4B, ST7L, MPHOSPH10, PLXNA1, AHNAK, RNU6-762P, SLC4A2, HSP90B1, SRM, STAT6, WDR37, AL136295.7,
RUBCNL, RNU1-134P, MT-TR, MATCAP2, YWHAQ, TFEB, HSPD1, AL359752.1, ZNF239, AMOT, LARP7, MRPS9-AS1, BRI3BPP1, GRM2, YARS1, AC125603.1, WIZ, PKN3, SPATA41, PRORSD1P, AC108673.3, PIGO-AS1, PCNP, GNAT1, METTL21A,
ENSG00000271666, HIST1H3C, AC018362.2, AKT1S1, COX16, AL022157.1, POFUT3, SPNS1, AKAP2, AAGAB, CCNT2, DHRS1, TIGD1, ENSG00000279495, ODF2, PRIMPOL, LINC01775, SH3GLB2, AC092944.1, BUD23, SSU72-AS1, CEP89, ITGAL, EMD, ENSG00000236099,
CDC23, GNG5, ENSG00000234193, PRELID1, UGDH-AS1, CALM1, AC234917.1, IFTAP, MMACHC, Vault-3, CLPTM1, ENSG00000261071, METTL2B, RAD21, TERF2, MRPL16, ARHGEF2, ENSG00000214900, NREP, NME4, SCNN1G, PURB, AL020997.2, RNA5SP354, VWA3B,
SMURF1, LOC100420011, DPY30, ENSG00000268731, ENSG00000277986, SNHG16, MIR4519, ASXL1, SNX5, TOR2A, ENSG00000279277, PCNX3, CLGN, RASD1, ZNHIT3, DMTN, AP002770.1, AC102953.2, ERGIC1, APPL2, CTSK, ENSG00000233674, SNRPC, XIAP, AC069213.1,
SLC38A1, ENSG00000265982, AMIGO2, HAL, IL34, H2AC25, HADH, CAPS, CRYBG2, SUGT1P3, SPIN2P1, CBFB, METTL8, KTN1-AS1, USP40, WDR97, CASP3, SNORD45C, LOC124903574, ENSG00000180610, AP001363.2, PEX12, TEX10, LOC107984643, TRIM47,
ENSG00000262879, ENSG00000278236, ZBBX, ENSG00000244879, PRMT6, APLP1, CRIP3, ENSG00000281311, POGK, RAMP1, TTLL13, STX11, ENSG00000200084, ATPAF1, ASNSD1, KCNIP2-AS1, SNHG26, ARL6IP6, PDCD6, SLC25A11, HNRNPA1, ARRB1, ANKRD26, WRAP53, ENSG00000223503,
PFDN6, SNORD38B, KRABD5, GTF3C6, PCCA, ENC1, AP3M2, RPL4, ENDOG, RNU2-37P, HSPE1, CPNE1, ENSG00000197099, TACR1, LINC03008, ANXA4, TATDN3, RNVU1-2, AL109811.4, AC079336.4, FAM133B, LITATS1, TAB2, TMEM138, SEC63,
ENSG00000255552, SMARCA4, GSR, XYLT2, ZNF385A, LTC4S, ENSG00000228638, GP1BA, FRAT2, AC027601.3, MAGI3, LIN54, STAC3, CYB5R4, SPRED3, CIMAP1B, ENSG00000258677, CTSD, ZNF500, RPS2P15, TRNAU1AP, GPAT4, ENSG00000278592, AC004839.2, RRH,
TEX38, KLC4, RN7SL473P, ENSG00000214301, ARID5B, LRCH3, SNORA55, CALM3, CD247, TGOLN2, RNF32, ZNF37BP, CYP4F26P, NDUFB7, RNVU1-3, AC024361.3, ENSG00000250264, SCAI, PKD2, SH2D6, NFKB2, AL023803.3, LOC100507250, PFKFB3, DNASE1L1,
ZNF480, NAA38, LOC101929372, CEP57L1, TUBA1C, ENSG00000272661, EPHA10, AL034428.1, ENSG00000277444, IL10RB, AC134772.1, NMRAL1, CUX1, ITCH, H2BC17, ALKBH6, DCAF13, SUSD4, GOT1L1, PPP3CB-AS1, AL360012.1, WHSC1L2P, SEC24C, MT-ATP6, CFAP206,
ENSG00000239486, SGO1, ENSG00000229989, CDC7, PTPRVP, IBA57, MTX1LP, INAVA, PRDM2, STRADB, DTX2, LINC00852, PHACTR2, TTLL8, LEPROT, TFAP4, CCDC82, SLC25A35, CCNH, PDZD2, ENSG00000278922, AC239802.1, ENSG00000227198, ENSG00000261471, MYCBP,
NSD1, NMB, GPX1, NQO1, AL445307.1, SNORD60, LRRC61, SH3BP2, FBXO30, PNOC, SPATA6L, LINC02739, AC002456.1, EIF3J, CDK6-AS1, GFUS, CD81-AS1, KANK1, AL035427.1, LINC01569, ACOX3, HEATR5B, TEFM, TRIM16L, AMBRA1,
ENSG00000267383, SRCAP-AS1, MAP1LC3A, COX8A, BEND5, ZNF484, SYCE2, ARPC1A, SNORD6, ZFC3H1, ISCA1, TNRC6C, ENSG00000280351, NFATC3, ENSG00000250140, ENSG00000225400, AC137590.1, ENSG00000276530, TLE4, TSHZ2, POFUT2, AC022382.1, IGHV3-32, CD99, IZUMO4,
SNHG29, ME3, TAS1R3, AL034550.1, RRAGA, CLK3, BRAP, BIRC5, DUX4L16, ENSG00000247853, IPO8, RAB11A, COMMD5, DYNLRB1, AC011815.1, CCNF, ANGEL1, MT-TD, GARIN3P1, COLEC11, RHOT2, GALNT6, ARID2, COL11A2, TTK,
CCT7, TXN2, ENSG00000228144, BTF3, ARMC5, NFIC, ZDHHC24, PDS5A, EFEMP2, GSE1, ATP13A3, CCNYL6, ZNF410, DRD4, MIR367, ENSG00000227376, PRP4K, ZNF205, UQCC5, KMT2A, AC074050.3, PPP4C, STARD5, AC006027.1, YPEL5,
HEXD, MACROH2A1, CASP5, FAM199X, SREK1, ENSG00000278077, NGLY1, PXMP2, AC005899.5, SYNCRIP, DHRS4-AS1, HK1, AC023509.3, AC003102.1, AHSA2P, TPI1, MIR4639, ABL1, NRROS, SLC39A2, ASNS, NUTM2G, UGDH, ENSG00000237705, PDE4DIPP6,
LINC02809, ARL2BP, ABRACL, LAT2, STXBP1, RNA5SP89, EFCAB6-DT, ERICH6, CHCHD3, ENSG00000256851, IFRD2, RN7SL552P, KLHDC9, AC015849.2, G3BP2, AC104123.1, UBE2I, NDRG1, PRRT2, MEA1, HEATR4, KMT5AP3, CECR2, AC244034.2, HSPE1P22,
RHOC, IQCH-AS1, SDR39U1, RANBP3, AC004067.1, AC108472.1, SKIL, ANGPTL6, ENSG00000231655, CREBL2, PBXIP1, FICD, ENSG00000281010, SNX24, ENSG00000249372, AC090774.2, ZNRD2, ENSG00000249673, PI4KB, RPS21, RNU7-70P, SSTR1, LINC00665, ENSG00000275198, EMG1-1,
ENSG00000260992, ZNF546, FADS2, ENSG00000225506, SPAG7, EP300, ENSG00000234816, KIAA1614, KRTAP9-8, LOC124900399, C10orf95-AS1, PPAN, ENSG00000237945, MAZ, ENSG00000268083, SLC66A2, TRIM66, IFT22, PDE6G, ENSG00000228288, PNLDC1, PPIC, ENSG00000258086, TMEM208, S100A14,
MATN2, RPL13A, ZNF669, MYO1F, CTDSP1, SNORD20, PPIL4, CREBZF, DDX19A, ENSG00000248375, SPATA24, EXOSC8, TNIP1, TATDN1, ZBTB5, ENSG00000225992, ECHDC1, EMC7, FCER1G, SYF2, OXA1L, MAPK11, CLU, RNVU1-21, SMARCD2,
CIRBP, PLEKHF2, RRS1-DT, MAP4K2, ST3GAL6, HDAC5, IQCC, GNAT2, LOC105375614, DIAPH1, PFKFB2, JADE1, SOX30, FNDC1-AS1, IGSF23, RGL2, MRRF, CEP85L, GORAB-AS1, PRKD2, RPL32, NUDT1, ATP2C2, TIFA, AL359182.1,
PARD6A, RICTOR, SRSF3, EIF3K, LYPLAL1, SIRT4, AJUBA, ENSG00000204904, ENSG00000177738, CD33, AMH, AL109614.1, ENSG00000283332, MIR7111, KIF22, ENOPH1, SMC6, ATP6V1H, GRHL1, ENSG00000152926, NONO, LHX3, ENSG00000237227, ENSG00000269388, QKI,
GET4, AP3D1, MT-TG, SDCCAG8, CDC73, TPGS1, NXN, SNORD41, AC092800.1, TRIP4, MTA1, GTF2A1, GPD1L, ENSG00000204060, ITGAX, DRC8, FBXO38, SUN2, ENSG00000255965, ENSG00000186301, FAM161A, SMIM7, FBXL16, RFX3, SSH2,
SYVN1, ENSG00000266950, MIR6738, RAB27A, RNA5SP190, SIN3B, CDV3, ENSG00000267587, ATF5, STX6, AC073314.1, RPA1, TRAPPC9, AC104116.1, SNORA75, ENSG00000230521, SIPA1L3, ENSG00000249427, HACD2, MANBAL, AKT2, SESN3, OTULINL, DNAH8, ELF1,
ATP6V1G2, IGFLR1, C1orf35, AL031985.3, CHMP5, DNAAF1, ELOVL1, KRTAP19-3, AC024267.6, QNG1, ZNF432, POM121C, TSEN15, PPP1R1C, CDK11B, INTS6L-AS1, ODR4, NAA40, MIR3138, ZNF532, SPON2, DDB1, RASA1, DNAAF8, GABPB1,
AL512310.9, ENSG00000233541, ARID1A, RAMAC, DHRS2, H2AC7, RNU6-513P, LRRIQ3, SLC5A11, DHPS, JAG1, KRT4, MIR106B, MIR6777, ENSG00000206828, GZMM, AC008738.3, THAP3, ZNF671, OAZ1, STRIP1, LINC00926, RPL5, SUGT1, EIF2S2,
DYNLT2, ATF6B, SEC61A1, ENSG00000234338, RNU4ATAC, TPRA1, ZNF721, SRR, CTTN, SNORD30, CAPRIN1, ENSG00000267681, BIN3, HEXA-AS1, XAB2, EIF3J-DT, SDHAP1, AK7, RPL23A, AC068389.2, HINT2, ENSG00000272834, ANKRD12, FLJ13224, CCL3L3,
MIR6821, MT-TY, ENSG00000159239, THOC3, ENSG00000279235, AL591623.1, HGH1, GADD45B, PEX2, GGT7, PTCH1, TRCR1, FECH, DEPP1, ENSG00000224836, TRAPPC1, RPL7P29, FAM209A, RLIG1, RNU6-790P, UQCRC2, MXD1, ENSG00000255115, ZNF587, TRPV2,
AL158211.3, AC020907.4, ZNF100, ENSG00000130703, DYNC2H1, SLC20A2, AL008628.1, SLC7A7, KCNJ10, ADAM24P, STK10, ENSG00000238123, ENSG00000245910, HENMT1, RNU6-807P, LTF, RPAP1, SRSF4, ENSG00000263212, INTS1, SAT1-DT, AL080317.1, MAPK14, NMT2, NRIP1,
C6orf120, AL354919.2, RENBP, ENSG00000280367, LRRC41, ACAD8, UBE2Q1-AS1, LOC124900306, SAMD14, ILDR1, RASL11B, AC017083.1, SOCS3-DT, ENSG00000272459, ENSG00000215493, HDAC4-AS1, ENSG00000258628, MANBA, AC026202.3, CYP4V2, PACRG, ENSG00000235159, POLR3B, PSMA4, HNRNPU,
ALKAL2, AKTIP, PI16, SNX6, LOC100422526, SLC41A2, ZNF473CR, ENSG00000272356, ENSG00000279689, AC009630.3, AC090912.1, TSPAN19, TGM7, ENSG00000249079, GRAMD1A, HUS1, DPH7, ENSG00000214190, PODNL1, LINC02936, ICAM3, JMJD6, KDM5D, WHAMMP4, HEATR1,
ENSG00000254924, ANXA2, HCN3, PRPF18, MAPRE3, NR1H3, ACO1, RANGRF, PITRM1, RNU6-583P, ATOSB, RHOBTB2-AS1, REX1BD, AFG2A, ENSG00000259709, AC084117.1, CLPB, ENSG00000231711, AC133919.2, TGS1, TMED1, LOC124907890, ENSG00000239280, SNRPA1, DIP2A,
ACADM, MIR1915, AC005154.4, SSB, MOCS2-DT, AC092120.1, ADGRL1, MROH6, PLCD3, THRIL, TCF20, PROX1, APAF1, CSMD1, KBTBD4, AC026803.2, LPIN2, CARD8, FIP1L1, CDCA7L, ZBTB25, AC114956.3, FAM111A, AC108102.1, TEX30,
SH3BGRL3, CDC37, GART, AFF4-DT, ADGB, RAB2A, ENSG00000225463, AP001062.1, ENSG00000264772, AP001972.1, EMC10, AC087388.1, D2HGDH, ABCA11P, MIDEAS, AP001062.3, ENSG00000275666, MIR5088, HTRA4, IL17RD, SLC9A3-OT1, IDI1, CHCHD4, OTULIN, OVCA2,
TMEM129, MIR7-3HG, RPS8, C20orf204, PDGFRB, AC025423.4, PPM1M, AC020911.1, TMEM268, IL36R, TM6SF2, LRRC37A3, ZNF526, MYO5BP2, MORF4L2, LOC102724023, LZTS2, DDX25, NCKIPSD, PLXNB3, TSLIG3B, CD58, CHCHD5, AL359921.1, TBC1D19,
SPHK2, SLC25A40, ESRRA, AC006504.7, HERC6, SNORD28, HECTD3, AC090970.1, CEP68, CCDC181, LOC124901582, NBEAP4, CETN2, SLC9A1, RN7SL127P, ZNF84-DT, LOC119746555, SP140, RAC1, SORBS3, ANKRD17-DT, UBE2V1P4, MORN5, LYPD6, MIR559,
RNU2-35P, WDR4, CIMIP2B, AC020978.4, SETD1A, ENSG00000237249, MIR548D1, SNORD24, ENSG00000226465, AC132872.1, PRDM10, CYP2U1-AS1, GPR79P, AL158151.3, TMEM97, AC007029.1, ENSG00000283220, RNU4-2, ITGA9, LONRF1, NR4A2, FHIP2B, GRAP2, AC022558.3, ENSG00000214743,
GTF2A1-AS1, SNORA36C, SMG7, ARRDC2, SSC5D, NUP214, RRP7A, AC138466.3, ENSG00000214289, CAMK1, ANXA7, GLT8D2, PFKL, DYRK1B, ENSG00000237438, SNORD17, METTL26, HAUS4, SERPINB10, TMEM8B, MIR4736, AC007114.2, DSTYK, MIR602, ENSG00000234789,
SMPD3, ENSG00000267314, LSM7, COPE, HDAC9, AL121809.2, RIPOR3, PTPN14, MIR1208, MORF4L1, ANKRD9, AZU1, SMIM29, ENSG00000279838, SNORA40, PIGK, MIR4449, ENSG00000279879, ARHGDIB, GPR151, CFAP141, IRAK3, IQGAP2, AC007493.2, WDR35,
PBLD, CAMK2A, ZMYM2, PSMC4, TRAPPC5, FAM13A, RNU6-198P, AC008735.2, PSME4, AC008870.3, TNS2, OSGIN1, TMEM18-DT, AC093484.2, KMT5B, XPO1, MIR219A2HG, NUP37, MIR1227, AC018695.4, AL360091.1, PLEC, FGFR3P6, SEMA7A, LRRC46,
SRSF9, SRSF1, FCHSD1, MYCL-AS1, ENSG00000253923, WHR1, ENSG00000272888, SNORD42B, ENSG00000273537, ZCWPW2, AAMDC, ENSG00000263020, ZNF460, SEPTIN7, MIR4531, ENSG00000228076, WDR83, EIF2AK3-DT, AMOTL1, NUP188, DNAJC7, BRCA1, SCUBE1, TSPAN32, MS4A6A,
CARMIL3, PDE6A, WDR82, RUNX2, MROH3P, MAP1S, TBCEL, PRECSIT, ATXN7L1, PAM16, TRAF3, SNORD110, GPN2, MAMSTR, API5, IL12A-AS1, AC233992.1, ARL8A, PIGX, EVC, PRSS8, PON2, ENSG00000279348, CD69, ENSG00000275468,
GGA2, ENSG00000137843, ATG4B, AC069148.1, ENSG00000219529, AC079610.1, KTI12, AC245884.8, ST8SIA1, SMARCE1, MAST1, TMEM14A, PDE6B, MT-TC, S1PR4, DNAJC9-AS1, LOC124904974, DMKN, TRABD-AS1, PRPF3, LTBP4, GVQW3, SNORA65, COX15, TBC1D5,
PRDX5, ENO3, TAGLN2, PIK3CD, AC133550.3, ENSG00000249898, SLC25A6P3, SNORD65, TOP3B, PRSS3, MIR4522, TARDBP, UPK3B, AC012181.1, P2RX1, ENSG00000279057, MIR6877, ENSG00000228262, FAUP4, SAT1, PDSS2, EPHB6, ENSG00000257818, PTGES3L-AARSD1, AC006017.1,
CEBPZ, HLX-AS1, PHB2, AF129075.2, CA8, APBA1, IFT20, ABHD10, ENSG00000277599, AP000640.1, ERMAP, PMPCB, PRCD, AL139287.1, CNOT2, ZNF516, ZNF576, ENSG00000250400, ENSG00000223473, BLTP3B-DT, AAAS, ENSG00000217801, MED28, SCAMP1, PANK2,
GSTO2, CD109, TRIM27, ERMP1, TMED4, PDS5B, HNRNPA0, USP33, ENSG00000188460, TM4SF1, FOXRED1, MYO1E, SCFD1, SPCS1, ESAM-AS1, TPSG1, NABP1, LINC01736, ZNF286A, SPIRE2, TNFRSF1A, CDK8P1, GNE, MED8, H3C12,
PMFBP1, ST20-MTHFS, TMEM79, GABRR2, MIR3186, AC131159.2, PSMG2, EXOC3, UQCRB-AS1, PLD3, CENPF, MYZAP, AC025257.1, THAP2, ETNK1, RIMOC1, ENSG00000279609, SNRPG, ZEB1, AC008443.4, ENSG00000262001, GLI4, AP001267.1, ECI1, JMJD7,
ZBED4, IKBKE-AS1, PCGF2, TCEA2, RNF14P3, SKP1, AL050343.2, MRPL18, LCN9, MRPL47, TOMM5, RN7SKP15, INTS3, ENSG00000258704, HM13-IT1, PHF19, C11orf42, ITGB7, IGHVII-33-1, ETS1, EPS8L2, RRP15, ZGPAT, TSSK2, FOXO3,
IRF2BP2, MIATNB, ABHD13, ENSG00000272741, ANXA2R-AS1, SLC67A2, AC096677.2, OTUB1, ENSG00000224988, H2BC12, SNORD104, E2F2, ENSG00000262728, GDPD4, RIPOR1, CDC42BPB, PHF20, ENSG00000278797, ARSD-AS1, WBP2NL, RAD9B, AC087721.1, PPP2R3C, SLC41A3, ENSG00000259522,
SCN8A, JRK, ZFYVE21, CCDC28B, ENSG00000177822, ENSG00000226843, L2HGDH, VSTM5, MED15P6, TLCD2, ENSG00000278883, NPR1, RN7SL76P, GRAMD1B, SLCO3A1, PIWIL4, ENOSF1, NUDT16L1, PRC1-AS1, DERL1, ENSG00000280187, PLEKHA8P1, RNU6-875P, CHTOP, KIAA1671,
VPS8, MIR6780A, AL606760.2, AC126407.1, AC021016.3, ENSG00000260318, TIMM50, ENSG00000267598, ANXA8L1, ENSG00000279369, ENSG00000271361, LINC00847, PHC1, LGALS7, BAZ2A, RN7SL30P, CDK18, LSM1, NPAS1, PAIP1, SLC30A6, RCE1, MIR1291, RNU1-5P, ENSG00000105793,
ENSG00000279296, TRIM25, AC093732.1, ROBO3, EXO1, GINS3, TRIAP1, ENSG00000235129, SPA17, ENSG00000242507, EMSY-DT, INPPL1, CFAP157, MTCL2, SCLY, LOC729998, MSL1, ARHGEF7, MATCAP1, URGCP-MRPS24, ENSG00000229291, C2CD3, ENSG00000268133, HSP90AB1, PHC3,
HEXA, CIMIP2A, COMMD3, DCLRE1C, SEPTIN11, TAF5L, THBS4, ENSG00000273297, CTSA, M1AP, PRPF31, SLC25A25, PIP4K2B, HIF1A, SERHL2, HILPDA-AS1, ENSG00000279641, PTEN, TBC1D2B, TBR1, ENSG00000269403, P2RY8, CYP26A1, PDCD6IPP2, SLC38A6,
AF111169.1, TSSK5P, FRMPD1, ACTMAP, MYO16, EID1, SP3, DOP1A, CIART, RMP64, SRRM5, AACS, RPL31P52, APOL2, ENSG00000278144, KDM8, ENSG00000282827, ALAS1, AC005920.1, ENSG00000260213, SHMT1, POFUT4, SNX22, DYRK1A, BLACAT1,
SULT2B1, GRWD1, CYBA, PIGS, NGDN, GGN, AC087623.2, GUSB, ACOX1, ANKRD40, CYP2T1P, PGAP2, SOCS6, ANKFY1, RFX7, EARS2, BCAT1, MPHOSPH8, ENSG00000277502, Z98885.3, ENSG00000273269, ADK, ENSG00000256566, AC145207.2, CAV2,
MBLAC1, HDLBP, AHRR, DOP1B, MC1R, ZWILCH, UQCR10, DHCR7, ENSG00000279199, TEDC2, WDR59, EPS15, ENSG00000228404, FMO2, PPIL2, ENSG00000273154, AC008440.3, GLYATL1-AS1, ENSG00000232600, ENSG00000217447, OGFR-AS1, CHPF, DISP1, AC233266.2, ARAF,
ENSG00000277099, BANP, FAHD1, MADD-AS1, FCMR, AC007687.1, PLCD4, DGKZ, CRBN, SCAF11, MFSD2B, PIGBOS1, CENPE, RANBP2, KANSL2, USP4, MEMO1, RPS3, AL160004.1, HSD11B2, PPP1R12A, PNMA1, PHF10, PWWP3A, ENSG00000203804,
PITRM1-AS1, C19orf47, KCNMB4, SEMA6A-AS1, ENSG00000274272, STYX, DHCR24, KEAP1, LOC124904686, ENSG00000266953, PML, MIR4754, AL591848.4, TIMM44, ENSG00000234709, ZBED6, EIF3G, ENSG00000282988, ENSG00000215223, AC007193.1, IL23A, CLPX, NEK9, POP4, HLA-DMA,
COG8, ENSG00000185607, TMEM87B, DUS3L, SARM1, H4C16, ADGRL1-AS1, SPG11, ANKDD1B, DPP7, STOX1, H3P33, TNFSF10, ENSG00000228801, AC034198.2, SNORD70B, ATAD3B, IFNA5, SNORA71D, RN7SL382P, ASB16-AS1, AL645608.8, SIAH2, SELENOO, OXA1L-DT,
ENSG00000249249, MCRS1, TJP1, NAA15, OSER1-DT, ANKAR, H3C13, DPF2, MIR3128, EPOR, SNX30-DT, N4BP2, AGAP3, ENSG00000280354, ITGB5, HAUS3, EIF4A2, TIAF1, C13orf46, TRHDE, UPK2, ST18, C1orf50-AS1, UBQLN1, CHORDC1,
URAHP, LNCOC1, AC012157.2, HSBP1, CTXN1, CCM2, ENSG00000274985, RSAD2, CLVS2, HSD17B8, MCCC2, CDK6, AC119677.1, GUCD1, ENSG00000267147, IFT74, ENSG00000258917, WNT2B, RPS17, ATP6V0B, ENSG00000218749, PLEKHO2, ENSG00000256852, CXCR4, LOC101929494,
UQCR11, ANKRD45, THRAP3, CNOT9, USP30, ZNF19, ENSG00000184523, PARVB, KPNA4P1, ZNF148, ENSG00000268061, IGF2BP2-AS1, LINC01497, RRP36, CHST6, HSPA8, RAB35-AS1, AC009133.2, NME3, OR51B3P, PVT1, MYNN, ENSG00000277967, PSMC6, EIF3E,
SNORA74D, RN7SL265P, PLD4, CYC1, PAXBP1-AS1, ENSG00000250771, ARHGAP26, EMC1, AC004803.1, CDK5RAP1, MT-CO3, AC007881.3, LRIG2, EXOC3L4, TRPM4, B4GAT1, SEMA3B, ACSF3, TIMM8B, RN7SL230P, ENSG00000279322, ABI2, RBM34, CMTM1, ENSG00000270136,
ASB7, ENSG00000253695, CDC42SE1, ZNF528-AS1, IGHVII-30-1, SAMD15, MYO18A, ENSG00000233672, SECISBP2, MED26, ENSG00000279372, ENSG00000175730, ENSG00000267348, ABHD1, KREMEN2, TDRD7, BTBD18, MAVS, NAT14, LAMTOR4, ENSG00000260608, ABLIM3, SNORD56, ENSG00000251661, ENSG00000277192,
AP001178.1, CSTF1, LOC124904154, SNORD49A, SMAD2, GSTA4, CCNK, LMTK2, SLC60A2-DT, NAB1, COMMD2, MPDU1-AS1, AC084824.3, NR2F1, RNU6-1158P, ENSG00000242531, FAM184B, STX4, RIT1, RPL41, TMEM69, MIR3680-2, AC009088.3, RNU6-395P, DDX50,
AL645941.1, LOC101929566, THAP9, STX3, MRPL9, ZNF749, FLVCR1-DT, MIR4663, ENSG00000277611, MDN1, ZSCAN32, AC025857.2, ENSG00000229182, NADSYN1, ENSG00000246095, RALYL, PPP2CB, ENSG00000283197, MIR223HG, RAB5B, TREML1, MTFR1L, PDXK, H2AC16, SLC26A7,
FAM114A2, GASK1A, UBR2, SVOP, RB1, PTPN1, LOC105375115, POLR3G, AC068189.1, ENSG00000262777, RNU6-750P, CFAP20, CEBPB-AS1, RNF40, MRPS31, NUCB1, ENSG00000186854, AC025165.5, SNORD34, LTV1, NUP210L, H3-3B, C14orf93, ZNF165, ST7-OT4,
ENSG00000231154, SRP9, HMGB3P22, TBC1D17, AC093591.2, POLR3D, AC245014.1, SIRT6, DDX3X, COP1, SLC67A1, NAAA, LAP3, FUBP1, MAF1, KIF2C, TP53BP1, TMEM35B, ARAP1, MIR3686, SLC35B1, ENSG00000266101, OSBPL9, UBA7, ENSG00000274655,
AC084125.1, FOXM1, IPO9, FAM117B, FGF18, NAT9, RABGAP1L, TMEM119, IFT122, ZNF706, MYOM2, AP002340.1, AGAP2, KPNA2, CCP110, STK17A, TCF4, SH2D3C, PLEKHO1, UBAP2L, DLG1, AL807752.5, VSIR, TMEM258, MIR6763,
AC110285.5, ENSG00000280530, RRP8, FANCA, HMG20B, AC010325.2, SHROOM3, ARF3, PGM2L1, ENSG00000283396, RNF14, ENSG00000255432, HOOK3, AC091133.1, PRKAB1-AS1, ENSG00000272693, ENSG00000279243, TRAF5, LINC02971, RELT, DIABLO, TREM2, HMGCS2, CLUH, PPOX,
RSF1, DSTNP3, AC080013.5, SPOCD1, AC004494.1, AF213884.3, UNKL, SP1, ENSG00000269025, C9orf43, ENSG00000225803, DVL1, TMEM64, COA8, SLC2A3, PILRA, CCDC194, IL18R1, DERA, ENSG00000271443, ENSG00000248101, UBFD1, KIAA1191P2, LPAR6, LGALS4,
ENSG00000255329, ENSG00000234819, ACTR3, MGA, ENSG00000234476, AL450992.1, LINC02540, HSD17B11, ZNF776, YY1AP1, CHD3, POLA2, ZNF577, FBXO7, ENSG00000231113, RGS5, PRANCR, RN7SL430P, AC139530.3, AC104564.2, POMT1, MIOX, RPL13P4, CPT1B, TRAF3IP3,
CDAN1, NEK2-DT, MACIR, ENSG00000223725, ENSG00000275645, FDFT1, ENSG00000273189, DDX27, OSGIN2, SGPP1, KHSRPP1, DNAJA2-DT, LIG3, ENSG00000259864, UNG, VLDLR-AS1, AP006623.1, TAGAP, BFAR, LBR, AASDH, ZMYM1, RPL18, H4C1, DNASE1,
RTN2, FKBP4, AL603832.1, UCK1, ENSG00000263293, AL390866.1, RBMX, DCAF4, PLEKHG3, STUM, ZNF605, ENSG00000235189, PTPRM, HVCN1, MX1, XRCC6, ZBTB17, FAM20A, EIF2S1, ZFP69, L3HYPDH, DNAJC19, ENSG00000271482, TMEM41B, USP34,
SNORD105B, RPL12P10, TRAF4, MAD1L1, DENND3, LINC00656, SAXO3, TECPR1, FAM133EP, RAP2C-AS1, CELF1, ENSG00000255730, PRKN, SMC1A, ENSG00000196295, SCAF8, THAP1, FBXO8, ENSG00000270259, HHATL-AS1, PPP2R5E, ANKRD13D, MIR4271, MIRLET7I, TBC1D10B,
PNKD, RPL23AP8, GNAS, BTBD2, METTL15, ENSG00000253218, NDUFC2-KCTD14, TRPC4AP, OPN1SW, RPS7, ZFP36, RPS2P50, PICK1, GOLGA1, BAG3, EIF4E2, LIX1L-AS1, PHF12, ENSG00000238287, SLC22A5, ABRAXAS2, SPAG1, NOP58, ZKSCAN5, DNM1P46,
AL158151.2, ZMIZ1, ENSG00000245904, USP28, ACTN1, C16orf95, SMG8, SPEF1, DSN1, EXO5, AL512625.2, TNFRSF10B-AS1, LOC100421093, AC022167.1, AC022784.3, GLRX5, KAT2B, SETDB1, MAPKBP1, RBM22, SHQ1, ENSG00000255050, RNU6-285P, RASL11A, HM13,
CCDC28A, RPL26L1-AS1, ENSG00000273345, ENSG00000253618, PSMB3, AC138904.3, ENSG00000252690, ENSG00000268401, ENSG00000236269, PRR3, RSPH1, CLCN1, EMG1, TMEM267, TUBE1, MIR23A, PMF1, DDX54, AL121772.3, AC098484.2, PDCD7, SQSTM1, KDM4B, ENSG00000256349, RNASEH2C,
ENSG00000276087, MIR548AQ, TSC22D2, ZW10, ELSPBP1, ZC3H15, AC087289.1, MT-TP, ENSG00000226284, NPTN-IT1, RAB11FIP5, RBM45, CYB5R5, R3HDM2, YY1, RPAP3, ST6GALNAC6, ENSG00000269304, TNIP2, PREPL, FNBP4, TP53BP2, RBM4, AC098934.4, UBE2M,
SLC35B2, SRGAP2, CYBRD1, MIR618, SASH1, RBAKDN, WDR5B, TFAP2C, DNAJC13, RNF217-AS1, PMS1, CENPT, ENSG00000283117, STX5-DT, DPM3, MBNL1-AS1, DKK1, LMAN1L, SIGMAR1, AC011373.1, ZNF785, ASTE1, ZNF567, DEFA8P, MIR30C1,
SPTLC2, GGCT, TCTN3, KLHL21, BUD13, HSPA4L, GLB1L, PATZ1, COA4, TRIM16, CAPN7, AC011498.3, SNORA33, IFITM10, HOXA-AS3, RMDN3, ENSG00000225981, LOC102723335, ENSG00000224431, ENSG00000163156, AC024575.1, NUP155, G2E3, MIR100HG, TUBA3FP,
TEDC1, HMGN1P12, HYI, AC090527.3, TNPO1, DOK3, ENSG00000259347, VEZF1, ENSG00000283189, AC011498.6, PGAM2, ATP7A, SPHK1, P2RX6, GLB1, MIR6782, AC008870.1, MIR5192, DIDO1, CHRNA3, ALKBH2, AMMECR1, COG1, C1orf105, CSF3R,
KLF2, CACNA1H, STRIP2, MT-ND4, AC106874.1, BAZ1A-AS1, ARHGEF10, ENSG00000182257, CEP43, MIR600HG, ROCK1P1, MIR3158-2, MIR762, LOC124902013, SPRED2, AL390195.1, MAP1LC3B, AC015795.1, SLC45A4-AS1, IFT80, PDLIM2, ENSG00000243686, FAM174B, ERFE, AC020658.4,
RNF126, ENSG00000258539, CTCFL, TH2LCRR, KANK2, LLPH-DT, ZNF850-DT, ENSG00000224066, CFAP95, PABPC4-AS1, EIF3D, MIR3131, VPS13B, TTYH2, FBXW2, ENSG00000267446, YRDCP2, SLC39A13, NANP, RLN1, RTEL1, PCBP3, SPATA6, PXN, ENSG00000227492,
AC079174.1, DYNC2LI1, ZBTB37, SPEN, AKT1, POLR1B, TBPL1, ORC3, KIF18B, TMEM147-AS1, CRTAP, GMPS, INCENP, ENSG00000227028, NFKBID, SETD6, NRAV, MCM5, AATBC, SLC26A2, REXO4, SLTM, OPLAH, LOC105376654, GAPDH,
PLA2G4E-AS1, CYB561D1, RPL30, CSNK2A1, FILIP1L, ZNF3, ENSG00000185168, PHB1, ENSG00000249240, ENSG00000250568, AC104002.3, ENSG00000237126, LILRB1, OBSCN-AS1, ARRDC1, RBBP8, TNFRSF25, SERBP1, APH1B, AC037459.2, GTF2I-AS1, TAPT1-AS1, RAI1, NDUFAB1, AL354836.1
